Organism: Homo sapiens
Source: ChIP-Atlas target genes
Method: ChIP-seq peaks within 1 kb of the transcription start site, averaged over public experiments; at most 1,000 genes are listed

Genes ranked by mean peak score (366):
KMT2A, EEF1A1, SCNM1, LYSMD1, MRPL48, LAMP1, XRCC5, SFSWAP, PEMT, GET4, LINS1, ASB7, PHF12, COLEC12, THOC3, ADI1, UNK, MRTO4, EMC1, RPGRIP1L, FTO, FEM1A, CTDP1, ZNF444, MRPL24,
TCF3, BRPF1, TUBD1, RPS6KB1, PEX39, POLR2J3, DDX23, MRPL54, APBA3, RPL32, CERS2, SLC35B1, MICOS13, HSD11B1L, CCNT2, UBQLN1, TRMT2A, RBM7, RANBP1, C11orf71, FNTB, KMT5B, RAD52, TLX2, HEXA,
TOP3A, SMCR8, BANP, SIRT4, EXO5, TSPAN10, NPLOC4, EIF3D, TFPT, SPRTN, RAD51AP1, PRPF31, EXOC8, FERRY3, ABT1, WDPCP, SH3YL1, MDH1, MAX, HAX1, ACP1, COX20, TRMT61B, DCAF8, TMEM260,
FAM133B, CHERP, TMX3, SAFB2, SAFB, CCDC102B, ANKRD36, TSACC, OSCAR, NDUFA3, CCT3, PRCC, ANKRD40, TRIM23, TRAPPC13, VMA12, SHLD3, POLDIP2, GMFB, BOD1, VIRMA, INTS4, IFRD2, GTF2H4, POLE3,
NCLN, CALR3, C9orf43, C19orf44, CHMP4B, ATR, SLC25A51, MYL12B, TRIM46, TIGD5, KRTCAP2, EEF1D, CDK8, YY1AP1, PIAS4, DAP3, WDR43, TMEM186, SMARCE1, PMM2, KMT2D, RNF38, FLCN, PHF3, CENPS-CORT,
CENPS, TTC3, TMTC3, PIGP, LZTR1, CEP290, ZNF37A, ATXN2, VPS4B, SELENOT, ANAPC11, ALYREF, FAM3C, INVS, ERP44, DPY19L4, UNC50, COA5, UQCC4, TIMM21, LYRM4, FBXO15, FARS2, DPP8, CENPBD1P,
VCPIP1, INO80, HLCS, C8orf44-SGK3, PPP1R12C, FAF1, XPO5, STAU2, SMN2, SMN1, PPP1R11, POLH, COPS8, TRIB1, BHLHE40, ARSB, SSU72, LARS1, ZC3H3, SRSF1, ANKRD36C, ZBTB7A, RBL1, RAB5IF, ERCC5,
NOTCH2NLA, INO80C, SAP30BP, RECQL5, PEX5, PANK3, PAIP1, KLHL18, KIF9, GPR39, TLK2, TSN, PHAX, NOC4L, NNMT, MYO5A, DDX51, CLCN7, PTCD3, POLR1A, COA8, BAG5, ATG4C, RIOK2, ETFDH,
DBF4B, C4orf46, TDP2, RIMBP3C, RIMBP3B, PRDM15, ILF3, DLAT, ACOT13, THOC1, PUS10, PEX13, EPB41L5, APH1A, VPS50, UBE2L3, RTTN, RPS26, HEPACAM2, ZFP69, SMURF2, HNRNPD, TAF6, LTA4H, CNPY4,
CLCF1, SKP2, LMBRD2, SUPV3L1, SKA3, MRPL57, E2F6, PKIA, KAT6A, ZDHHC17, TIMM13, SIRT6, KBTBD7, HRH1, ANKRD24, NEURL4, FAIM, TBC1D23, SH3BP4, DDX41, UFD1, SNRNP70, ITGB1BP1, INTS2, H4C12,
GTF3A, CPSF3, CDC45, AXL, ATXN7L2, NR4A1, NAPG, CLPTM1, PHKB, MTMR10, MAPKAPK5, KDM5A, ITFG1, GNE, CCDC77, CAPN15, IFT70A, RNF19A, INO80D, ASH1L, MIS18A, IST1, ANKRD36B, INTS9, HMBOX1,
EIF2S1, DUSP16, ATP6V1D, ZNF302, RPL22, MEF2A, ZYX, XPO4, ZNF384, NFYC, GID4, ATPAF2, ACBD6, SNAP29, PI4KA, SUN2, VWA8, DDX49, COPE, CMSS1, BIRC6, TIMM23, SUGP2, NFXL1, ARMC6,
NMT1, DCAKD, ZGPAT, KLF3, ARFRP1, RDX, POGZ, OSBPL1A, NSMAF, CLPTM1L, RALBP1, CASC3, ZMPSTE24, SLC35D2, CPA4, CDKAL1, RPL5, RNF135, LOC100287896, LIPT2, CDC5L, ACAD9, ZNF33A, SELENOS, AP4E1,
WAPL, ZNF223, HCFC2, GLT8D2, CORO2B, SPRED1, ZSCAN22, SZRD1, JTB, TMEM175, GAK, AKAP10, ZC3H7B, RANGAP1, PIGBOS1, PIGB, REXO4, PATL1, RPL38, RDH14, SOCS2, AXIN2, KBTBD2, MAT2B, RPS6KB2,
PXMP2, POLE, LRFN4, TSNAXIP1, SYNC, RANBP10, MRPS11, MRPL46, CDC34, NUF2, SLC30A4, PES1, NFX1, SRCAP, LOC730183, FOXO1

Factor: QKI (QKI, KH domain containing RNA binding)
